GO term: regulation of neuron projection arborization
Species: Rattus norvegicus
Database: Gene Ontology annotations
Description: Any process that modulates the frequency, rate or extent of the process in which the anatomical structures of a neuron projection are generated and organized into branches.
Identifier: GO:0150011
Synonyms: regulation of neurite arborization; regulation of neurite branching; regulation of neuron projection branching
Parent terms: is a regulation of cell morphogenesis; is a regulation of cell projection organization
Regulates: regulates neuron projection arborization
Child terms with annotated genes: positive regulation of neuron projection arborization (8); negative regulation of neuron projection arborization (1)
Aspect: biological process
Evidence codes: IEA electronic annotation; ISO sequence orthology; ISS sequence or structural similarity

Genes annotated directly (6):
- Macf1 (microtubule-actin crosslinking factor 1): involved in, ISS; ISO
- Mov10 (Mov10 RNA helicase): involved in, ISO
- Myo9a (myosin IXA): involved in, ISS; ISO
- Ntng2 (netrin G2): involved in, IEA; ISO
- Ntng1 (netrin G1): involved in, IEA; ISO
- Mfsd2a (MFSD2 lysolipid transporter A, lysophospholipid): acts upstream of, ISO

Further genes annotated to more specific terms (9):
Dvl1, Wnt5a, Spry3, Map3k13, Dvl3, Grip1, Dlg4, Fzd4, Dvl2
